Gene list: SPTLC2
Species: Homo sapiens
Database: Harmonizome dataset Pathway Commons Protein-Protein Interactions
Description: serine palmitoyltransferase, long chain base subunit 2. This gene encodes a long chain base subunit of serine palmitoyltransferase. Serine palmitoyltransferase, which consists of two different subunits, is the key enzyme in sphingolipid biosynthesis. It catalyzes the pyridoxal-5-prime-phosphate-dependent condensation of L-serine and palmitoyl-CoA to 3-oxosphinganine. Mutations in this gene were identified in patients with hereditary sensory neuropathy type I. [provided by RefSeq, Mar 2011] (NCBI Entrez Gene Database, 9517)
Link: http://www.ncbi.nlm.nih.gov/gene/9517
Set type: interacting protein
Association: protein-protein associations from low-throughput or high-throughput protein-protein interaction data
Measurement: association by data aggregation

Genes (379):
A1BG, A2M, ACSL1, ACSL3, ACSL4, AFG3L2, AGPS, AHSG, AIFM1, AKAP8L, ALB, ALDH3A2, AMBP, APCS, APMAP, APOA1, APOA2, APOA4, APOC1, APOC2, APOC3, APOE, APOM, ARFGEF1, ARFGEF2,
ARHGAP35, ARID1A, ARL8B, ARNT2, ASPM, ATAD3A, ATAD3B, ATF7, ATG2A, ATG2B, ATP1A1, ATP1B3, ATP2A2, ATP2B4, ATP5F1A, ATP5F1B, ATP5F1C, ATP5MK, ATP5PB, ATP5PO, ATR, AUP1, AURKA, B3GNT1, BAG5,
BCAP31, BCL11A, BCL6, C1R, C1S, C3, C4A, C4BPA, C4BPB, C6, C9, CACNA1A, CAD, CANX, CAPRIN1, CCNC, CD5L, CDK19, CERS1, CFB, CFH, CIP2A, CLCC1, CLPB, CLPTM1,
CLPX, CLU, COL6A6, COMT, COPA, COPB1, COPB2, CP, CSMD1, CSTF1, CYB5R3, CYP51A1, DDB1, DDOST, DDX20, DDX6, DHCR7, DHRS7, DHRS7B, DNA2, DNAH9, DNAJA1, DNAJA2, DNAJB12, DPM1,
DROSHA, DUOX1, DYNC1H1, DYNC1I2, DYNC1LI1, DYNC1LI2, E2F1, E2F3, EBF1, EHMT1, EIF2AK3, EIF3I, EIF4ENIF1, ELF1, EMD, EPHB6, EPHX1, EPYC, ERCC5, ESYT1, ESYT2, F2, FAF2, FANCD2, FAR1,
FDFT1, FGA, FGB, FGG, FN1, GC, GCC2, GCN1, GDPD1, GLUD1, GNAI3, GNPAT, GOLGA2, GPAT4, GYG1, HACD3, HADHA, HAX1, HDAC4, HDAC5, HDAC9, HEATR1, HECTD1, HELZ2, HLA-C,
HM13, HNF1A, HP, HPR, HRG, HSD17B12, HSF4, HSPA1B, HSPA8, HSPBP1, HSPD1, HUWE1, IDI2, IGFALS, IGHG2, IGLC2, IGLL5, IPO7, IPO8, ITIH1, ITIH2, ITIH4, KDM2A, KIAA0753, KIF13B,
KIRREL1, KLC1, KLHDC2, KMT2B, KNG1, KPNA2, KRT31, KRT33B, KRT35, KRT36, KRT85, LBP, LETM1, LMAN2, LMBR1, LPAR2, LPAR4, LPCAT1, LRPPRC, LRRC59, LSM1, LUM, MAPK8IP3, MAX, MDN1,
MED12, MED13, MED13L, MED14, MED15, MED16, MED17, MED20, MED23, MED24, MED25, MED26, MED27, MED29, MED4, MED8, MED9, MOGS, MON2, MTDH, MTMR6, MTX1, MYC, NCLN, NCOR2,
NDUFAF3, NDUFS2, NDUFS3, NIPSNAP1, NKRF, NLRX1, NOMO1, NOP58, NSDHL, NUP205, NUP210, NUP93, OLA1, OPTN, ORM2, OSBPL1A, OSBPL8, PANX3, PARP12, PCDH9, PGAM5, PGRMC1, PGRMC2, PHB1, PHGDH,
PIKFYVE, PLG, PLPP3, POLR2A, POLR2B, PON1, PON3, POU2F3, PPARGC1A, PPP6C, PPT1, PRKAR2A, PRKDC, PROS1, PSMC6, PTGES2, PTOV1, PTPN1, PYCR2, RAB11A, RAB14, RAB1A, RAB2A, RAB4A, RAB5B,
RAB5C, RAB6A, RAB7A, RAB8A, RAD23B, RAI14, RDH11, RDH13, RFC3, RPL14, RPL3, RPN1, RTN4, RUVBL1, SAA2, SAA4, SACM1L, SAE1, SCAMP3, SCCPDH, SCFD1, SCO2, SEC22B, SEC61A1, SEC61B,
SENP7, SERPINA1, SERPIND1, SHBG, SIN3A, SLC25A12, SLC25A3, SLC25A5, SLC3A2, SLC7A5, SMC1A, SMC3, SMO, SPAG5, SPEN, SPTLC1, SPTSSA, SPTSSB, SRP68, SRP72, SRPRB, STIP1, STT3A, STT3B, SUCLA2,
SUPT5H, TAF1, TBC1D15, TBCD, TBL1XR1, TFRC, TIMM50, TM9SF4, TMED9, TMEM161A, TMX1, TNFRSF8, TNPO1, TOMM70, TOR1AIP1, TRAF3IP3, TRAFD1, TRAP1, TRIB3, TRIM28, TRIM33, TRIP13, TTC4, TTI1, TTR,
TUBA1B, TUBA1C, TUBB4B, TUFM, UBC, UBE2L3, UBE3C, UNC45A, UTP6, VAC14, VAT1, VCP, VTN, WDR35, WDR45, WNK4, WNT16, WRNIP1, XPO1, XPO5, YME1L1, YWHAB, YWHAE, YWHAG, YWHAQ,
YWHAZ, YY1, ZMYND8, ZNF443
